# bulk synaptic vesicle endocytosis

Organism: Drosophila melanogaster
Source: Gene Ontology annotations
Aspect: biological process
Evidence codes: IDA direct assay; IMP mutant phenotype

Endocytosis of large regions of presynaptic membrane after intense stimulation-mediated fusion of multiple synaptic vesicles. Bulk endocytosis is triggered by high loads of membrane addition through exocytosis of synaptic vesicles and elevated concentration of calcium in the presynapse.

Genes annotated directly (6):
- Dap160 (Dynamin associated protein 160): involved in, IMP PMID:15260956
- fwe (flower): involved in, IMP PMID:28414717
- shi (shibire): involved in, IMP PMID:20704589
- stj (straightjacket): involved in, IDA PMID:20704589
- stmA (stambha A): involved in, IMP PMID:19066280
- Synj (Synaptojanin): involved in, IMP PMID:14622578

Identifier: GO:0150008
Synonyms: activity-dependent bulk endocytosis; activity-dependent bulk synaptic vesicle endocytosis; ADBE; bulk endocytosis
Parent terms: is a synaptic vesicle endocytosis
